# female gamete generation (GO:0007292)

Organism: Caenorhabditis elegans
Source: WormEnrichr library Coexpression Predicted GO Biological Process 2018
Set type: genes predicted for the term from their co-expression with genes already linked to it

Genes (123):
abi-1, act-2, air-1, aka-1, apx-1, ari-1.4, atx-3, C04B4.2, cas-2, cdc-25.1, cdc-48.1, cec-10, ced-2, ced-3, cgh-1, chin-1, chk-1, cpb-3, cpg-1, cpna-3, cutc-1, cyb-2.1, cyb-2.2, daf-18, daz-1,
dscc-1, dvc-1, edc-3, exo-3, F40F8.11, F52B5.2, fem-3, fsn-1, gla-3, gld-3, glp-1, gon-14, gon-4, gpd-1, gpd-4, hop-1, hpr-17, hrde-1, hxk-1, icp-1, ifet-1, ima-1, ima-2, inx-14, inx-22,
K12D12.5, lin-54, marc-3, meg-1, meg-2, meg-3, meg-4, mei-1, mes-1, mes-4, mex-1, mex-5, mex-6, mre-11, mrp-4, mut-7, nasp-2, nfx-1, nish-1, nos-1, npp-22, npp-9, nse-1, oma-2, ooc-3,
orc-1, pgap-1, pgm-3, pie-1, plk-1, pos-1, ptr-2, puf-3, puf-5, puf-6, pup-2, pzf-1, rad-51, ran-3, rbg-3, rcor-1, rga-3, rnp-8, rpn-5, rpt-1, samp-1, scc-1, snpc-1.2, spn-4, sqv-5,
srdf-3, such-1, sun-1, sup-17, swah-1, T12C9.7, tbc-2, tbp-1, tdpt-1, tsp-12, unc-59, usip-1, usp-46, vps-39, wee-1.3, zif-1, zipt-11, zipt-2.4, zipt-7.1, ZK973.1, ztf-8, zwl-1, zyg-11
